Gene list: MP_REDUCED_MALE_FERTILITY
Species: Mus musculus
Database: MSigDB 2026.2.Mm, Mammalian Phenotype Ontology
Description: reduced physiological ability of a male organism to produce live offspring
Exact source: MP:0001922

Members (354):
Rps21, Zmym3, Borcs7, Dcx, Cpeb1, Akap4, Aire, Arsa, Fance, Lep, Lrp8, Pfn3, Gamt, Ddhd1, Apob, Cdc14a, Atf4, Lhx3, Fbxo38, Semg1, Six6, Adra1b, Ttll5, Catsperz, Foxn1,
Celf1, 4930451I11Rik, Cyp17a1, Mfsd6l, Lin28a, Shcbp1l, Taf7l, Garin5a, Aff1, Nf1, Ccdc87, Abca1, Usf2, Dido1, Ddr2, Snai2, Ncoa6, Ctnna2, Lhfpl2, Cyp19a1, Hoxa11, Acrbp, Lcn9, Dcaf8, Cftr,
Pate4, Cabyr, Tent5a, Tmem95, Pla2g3, Adgrg1, Zfp105, Amh, Gykl1, Hspa4l, Iftap, Rnf168, Prss55, Vgf, Izumo3, Wfs1, Ccna1, Cabs1, 4930590J08Rik, Spag9, Mtmr14, Usp19, Hook1, Prlr, Garin1a,
Tekt4, Ap1g1, Efcab9, T, Sms, Otx2, Vasn, Sox8, Pkhd1, Zfp318, 1700010I14Rik, Kit, Lrrc52, Tsnaxip1, Fancg, Cacna1a, Pcsk4, Kif9, Rxfp1, Cfap97d1, Esr1, Herc4, Parp11, Gm773, Ncoa5,
Lmna, Cibar1, Pgk2, Gtf2i, Scai, Tssk4, Ube2w, Cdk2, Cdc14b, Alkbh5, Cux1, Apaf1, Inpp5b, Nkd1, Slx4, Spaca4, Spatc1l, Crem, Lrriq1, Psme4, Chst10, Prkar1a, Pmp22, Gdf5, Cntnap1,
Plcb1, Agtpbp1, Sox2, Gpx5, Sgms1, Zeb1, Pot1b, Polg, Taldo1, Scara5, Adcy3, Mfge8, Gabrg2, Rad21, Zfy2, Adgrg2, Sirt1, Arid5b, Efcab5, Csl, Mmel1, Kitl, Plcz1, Rnf138, Piwil4,
Misfa, Foxa3, Lum, Cst3, Fam170a, Ttc29, Fanca, Gmcl1, Slirp, Vdr, Ace, Tyrp1, Tbx3, Slc25a28, Vipr2, Ehd4, Sulf2, Ar, Ovol1, Prkg1, Mrnip, Spata33, Eqtn, Grm7, Gabrb3,
Chd7, H3f3a, Atat1, Pum1, Tex44, Kpna4, Qki, Cylc1, Clcn3, Gria3, Oprm1, Cdk4, Grin1, Adam5, Sh2b1, Rhcg, Gba2, Nsun7, Ncoa2, Zpbp2, Cacna2d2, Ano5, Pltp, Ank, Mpst,
Ndrg3, Atp8b3, Amhr2, Wdr11, Hoxd13, Rapgef6, Pin1, Clip1, Psip1, Csf1r, Odf4, Strbp, Fshr, Ghr, Atcay, Ythdf2, Mecom, Kcnn2, Npr2, Bcl6, Bdnf, Fer1l5, Ccne2, Plag1, Glrb,
Epha4, Insl6, Mafb, Elovl2, Lztfl1, Nr1d1, Hmgb2, Sec23ip, Slc22a14, Ppp1r13l, Ica1l, Chdh, Grid2, 1700052I22Rik, Trpv6, Hip1, Cox6b2, Pcyt1b, Rpl39l, Nacc1, Insl5, Lhcgr, Wdr48, Pip5k1b, Ptp4a2,
Frey1, Ldhc, Myo7a, Pla2g6, Selenop, Kmt2c, Actrt3, Lancl1, Cmtm4, Ghrhr, Thra, Kctd13, Rln1, Hsd17b3, Zbtb16, Dnah3, Nsmf, Sypl1, Rad18, Upk1a, Rfwd3, Tspyl5, Xpa, Ropn1, Spata46,
Ube3a, Fkbp4, Irs2, Ces5a, Pou5f2, Iqcf1, Lepr, Phf13, Tex19.1, Magel2, Usp2, Adam7, Igf2r, Sharpin, E2f4, Pip5k1a, Teshl, Adamtsl2, Usp26, Hoxa10, Adam2, Chtf18, Btrc, Slc35c1, Spink2,
Hadh, Enkur, Spata2, Bub1, Fam209, Dnah17, Prss54, Ror2, Gpx4, Tshr, Or4m1, Txnrd3, Rnf133, Best1, Pik3cb, Hsd17b4, Nkx2-2, Wipf3, Rnf8, Lipe, Cnbd2, Ephb6, Crisp2, Wwox, Kcnj6,
Mir202, Garin5b, Tcfl5, H1f7, Oca2, Emc10, Serpine2, Bmp8a, Aspm, Prss50, Adam24, Rarg, Tppp2, Smarcad1, Nfe2l2, Dnaja1, Ttc6, Tnp1, Nxf2, Atn1, Ash1l, Mtm1, Csf1, Car2, Nr2c2,
Odf2, Spag11a, Actrt1, Irgc
